MRPS28
Homo sapiens, miEAA, NPInter mature

microRNAs (22):
- hsa-miR-1179
- hsa-miR-1206
- hsa-miR-1298-5p
- hsa-miR-15b-3p
- hsa-miR-181a-3p
- hsa-miR-181b-5p
- hsa-miR-181c-3p
- hsa-miR-181d-5p
- hsa-miR-205-3p
- hsa-miR-302f
- hsa-miR-3173-3p
- hsa-miR-335-3p
- hsa-miR-33a-3p
- hsa-miR-33b-3p
- hsa-miR-4272
- hsa-miR-429
- hsa-miR-513b-5p
- hsa-miR-526b-3p
- hsa-miR-545-3p
- hsa-miR-579-3p
- hsa-miR-580-3p
- hsa-miR-664a-3p
